Transcription factor: SREBF1 (sterol regulatory element binding transcription factor 1)
Species: Homo sapiens
Database: ChEA3 tissue library, ovary
Content: genes co-expressed with the factor in samples of this tissue

Co-expressed genes (300):
FASN, LONP1, CHPF, VPS9D1, RABL6, RHBDD3, ARRDC1, ESRRA, GRK2, RAI1, SLC38A10, SLC67A1, PGAP6, CLPTM1, CSK, CORO1B, CSNK1D, ATP13A1, TMEM94, SCDP1, GAA, PWWP2B, PC, CD276, SDF4,
HDAC10, GNB2, PHRF1, NME4, BCL9L, POR, NPRL3, GATD3, MBD6, SPATA2L, ZER1, VPS51, SELENOO, TMEM259, MED16, GMPPB, TBC1D9B, PLOD3, IRAK1, TMEM175, SYVN1, RMND5B, SCRIB, ZBTB7B, SNRNP70,
FBXW5, PNPLA2, PTOV1, GAS2L1, AKT1, RXRA, DENND4B, PRR12, RAB40C, OGDH, PCK2, KIAA2013, ULK1, NHERF1, SCAMP4, FNDC10, TAB1, LRP3, ADRM1, TP53I13, TRMT2A, ZC3H3, GALNS, ANAPC2, DOT1L,
NCDN, GRINA, PNKP, PCYT2, ARHGDIA, ABCD1, FADS2, PPP1R9B, IRF2BP1, ABHD14B, CBX4, SLC9A1, NAGLU, CCM2, MVD, GET4, GPAA1, GYS1, RNF126, HSPBP1, CLUH, ASMTL, PRR7, SCAP, PER1,
DCXR, TMEM184B, GLI4, HIRA, PTGES2, TRABD, ZNF444, SCYL1, SLC25A10, RNF208, AKT1S1, VWA1, TMEM52, MYPOP, GRK6, TMUB1, DGCR2, LRRC24, PAK4, TMEM201, FBXL15, RAB11FIP3, IRF3, WBP2, PPIL2,
LHPP, LSS, IVD, CPTP, BTBD2, SLC75A1, SBF1, EEFSEC, NFIC, MGAT4B, BCAR1, HELZ2, C1orf159, DGKZ, MRTFA, SH3GL1, MTG1, DUS1L, GSK3A, FURIN, LENG8, RTN4RL1, NCOR2, EPN1, MAZ,
GALK1, WFS1, SUN2, REXO1, MTA1, TYSND1, NADK, CEBPA, PLEKHM2, GGA1, KLC2, SHISA5, DGKQ, PPP6R2, LAMB2, ABCA2, NCKIPSD, TEDC1, TMEM161A, DNAJB2, MIGA2, EPN3, SPATA2, EWSR1, LMF2,
CDK11B, NPEPL1, FAAP100, PCNX3, BRF1, KLF15, CHMP1A, TAF1C, ASB13, TST, RSAD1, PTPN23, ARF3, MAP2K2, ATP6AP1, SRCAP, TKFC, EP400, OGFR, TESK1, SLC4A2, MRPS34, CCDC85C, SELENON, ARHGEF16,
NOC2L, TOM1L2, TMEM214, SCRN2, GPC1, PEX10, PLPPR3, RNH1, TRAPPC14, IKBKG, ZNF512B, GPS1, TMEM229B, DLG5, ARFGAP1, CYB5R3, CPLANE2, IRX5, NDOR1, RBM14, RNF44, ABCB8, AP3D1, REEP6, ENTPD6,
LSR, FAAP20, MGAT1, TUT1, PLXNB3, LRWD1, DHCR7, BAHD1, TMEM129, TSC22D4, CNOT3, DPP7, DHRS4, NPDC1, ZFPM1, PARP10, EPHB4, BOK, LZTR1, GPR137, MAN2C1, PPDPF, MBOAT7, PRR14, FBXL19,
ACAP3, NCLN, ACOT7, VAC14, RNF31, SLC19A1, DVL1, INO80B-WBP1, PLXNA1, PMPCA, MED25, PANX2, ZNHIT2, TRMT61A, TTLL12, POLR3H, CCDC22, KLHL25, TNFRSF1A, TBC1D10B, GTPBP6, OSGIN1, FBXO2, CLSTN1, SDSL,
TOLLIP, FHIP1B, ZC3H18, IPO4, SYT12, CICP14, MACROD1, RMDN3, SPATC1L, SAPCD2, SIX5, ZFTRAF1, DMAC2, ZSWIM9, C8orf82, SPHK2, TRIM28, IL17RC, ZNF787, SREBF2, WIZ, SPNS1, RPSAP2, TBCD, INAFM1
